Villus core stromal cell, Stomach
Mus musculus, CellMarker 2.0

Papers: Single cell and genetic analyses reveal conserved populations and signaling mechanisms of gastrointestinal stromal niches. Nature communications 2020 (PMID 31953387)
Tissue: Stomach
Condition: normal

Marker genes (1):
- PDGFRα: experiment (PMID 31953387)
